Organism: Homo sapiens
Source: Enrichr library CCLE Proteomics 2020
Set type: proteins with high abundance in a cell line or tissue by mass spectrometry
Resource: https://portals.broadinstitute.org/ccle

Genes (203):
NAPG, CEPT1, TENT4A, C1orf122, ABCA12, SPIRE2, MAP3K6, ANO1, MAGEA3, SFN, EEF1E1, NRSN2, TECR, MMP3, GRHL2, ACYP2, YIPF1, GALT, GRHPR, WNK2, ATP6V0A4, PPA1, TBC1D1, SAMD12, HIPK3,
ANKLE1, IL10RB, PPP4R1, LRIG2, API5, ALKBH3, PPCS, HDAC5, NRK, NCCRP1, RAP2C, DNAH2, ZSCAN18, MTUS2, SLC44A2, RARRES1, PPP1R14C, ALDH8A1, HECW2, MYCBP, RBM41, VTCN1, ATG4A, TYK2, SULT2B1,
PSD4, SSX2IP, KCTD17, MECP2, IQCB1, STYK1, TNFRSF13B, USP14, MT1X, CHCHD2, MCF2L, ESRP1, RIMS1, KYAT3, SPIN4, CAPN1, MAGI3, UBE3D, TBC1D30, ARHGEF10L, RIOK1, C6orf47, NSDHL, CRABP2, SLC33A2,
DCAF4, EIF4G2, GCDH, ACOX1, SLC46A3, HTATSF1, STEAP4, RBP1, FER1L4, AZGP1, JAKMIP2, CYP4X1, MTRES1, SEMA3E, APEX1, BCKDHB, TMEM39B, PCED1B, FMO3, ZMPSTE24, PADI2, HMCES, TTC12, TMEM134, WWOX,
CAPRIN1, CDC37, AGL, RNF7, NT5DC1, SLC6A9, PSPH, XAGE2, UPF3B, TUBA8, NIPSNAP2, CHMP1B, CRISP3, MVD, SACK1B, OXCT1, TNK1, SRCIN1, ANKRD18B, HINT2, KRT3, VCP, SH3RF3, APIP, PICK1,
RAD54L, PTPN2, ARL4A, HOMER3, ZMIZ2, MAST3, UBXN2A, UPF1, LRRCC1, PPP3R2, SLC35F2, UBL5, PROM1, SNX15, LANCL2, VASH1, TRIM63, SLC50A1, SNAP47, TRIM39, WSB1, CEP162, MGAT4A, KCNK1, UBL4A,
SMG9, REEP1, TSTD1, PABPC4, ERI3, EPM2A, RIPOR2, SLC24A5, FOXO3, MACIR, MMADHC, PIGO, PSMG2, GANC, ABTB2, HACD2, TRAPPC3, CORO1B, SGMS1, GGPS1, GBP2, PALMD, RNF187, PGM2L1, DHCR7,
FAM111B, GLMN, BHMT2, ATP6V0D2, ASS1, CDKN2D, KLHL42, CRPPA, GNE, MAGEA12, CD82, SLC12A2, GLYATL2, TMEM132B, TSPOAP1, GUCY1A1, ZBBX, PRR15, TTC9, FBRSL1, ARVCF, MB, DNMT1, KCNN4, PARP2,
ANK3, LAGE3, NUDT22

Gene list: MDAMB468 BREAST TenPx01
